# regulation of protein sumoylation

Organism: Mus musculus
Source: miEAA, miRPathDB GO Biological process mature

microRNAs (1):
- mmu-miR-2861
